Gene list: DNA-templated transcription
Species: Homo sapiens
Database: Harmonizome dataset GO Biological Process Annotations 2023
Description: The cellular synthesis of RNA on a template of DNA. (Gene Ontology, GO_0006351)
Link: http://amigo.geneontology.org/amigo/term/GO_0006351
Set type: biological process
Association: gene-biological process associations from curated gene annotations
Measurement: association by literature curation

Genes (200):
ABT1, ARRB2, ATF4, BAZ2A, CBFB, CCDC124, CCNH, CCNK, CCNT1, CCNT2, CDK12, CDK7, CDK9, CEBPD, COPS2, CRCP, CREBL2, DDX21, DDX5, DEAF1, DEK, DIDO1, DPEP1, DRAP1, DTX1,
E2F1, ELL3, ELOA2, EPC1, ERCC2, ERCC3, ERCC6, EREG, ETV1, ETV7, FAM170A, FOXE1, FOXE3, FOXO3, FUBP3, GARS1, GCM1, GCM2, GLIS3, GMEB2, GTF2A1, GTF2A1L, GTF2A2, GTF2B, GTF2E1,
GTF2E2, GTF2F1, GTF2F2, GTF2H1, GTF2H2, GTF2H3, GTF2H4, GTF2H5, GTF3A, GTF3C1, GTF3C2, GTF3C3, GTF3C4, GTF3C5, GTF3C6, HIPK3, HOXD3, HSF1, HSF2BP, IRF9, IVNS1ABP, KLF13, LHX1, MAF, MED16,
MED20, MED4, MEF2A, MKRN2, MLF1, MMS19, MNAT1, MNT, MRPL12, MTERF1, MTERF3, MTERF4, NAT14, NCOA6, NFAT5, NFE2L3, NFIC, NFIX, NFKB1, NFKBIB, NFX1, NFYA, NKX2-1, NKX2-8, NKX3-2,
NOCT, NR4A2, PARP1, PAX1, PAX5, PAX8, PDE10A, PHF3, PIR, PKNOX1, PMF1, POLR1C, POLR2A, POLR2B, POLR2C, POLR2D, POLR2E, POLR2F, POLR2G, POLR2H, POLR2I, POLR2J, POLR2K, POLR2L, POLR3A,
POLR3G, POLR3GL, POLR3H, POLR3K, POLRMT, PPP5C, PRMT5, PTMA, PWP1, RBMX, RNPS1, RO60, RRAGC, RREB1, RSF1, SCX, SETX, SLC25A33, SMAD2, SMAD4, SMARCA5, SMN1, SNAPC2, SNAPC3, SOX5,
SPOCD1, SPTY2D1, SUPT16H, TAF1, TAF10, TAF11, TAF12, TAF13, TAF1A, TAF1B, TAF1C, TAF4, TAF5, TAF5L, TAF6, TAF7, TBP, TBPL1, TBPL2, TCEA1, TCEA2, TCEA3, TCEANC, TCEANC2, TCFL5,
TEFM, TFAM, TFB2M, TFDP1, THAP1, THRA, THRB, TOPORS, TP53, TRIM24, TRIP11, TRIP13, TSC22D1, TWNK, UBTF, UBTFL1, UBTFL6, XAB2, XBP1, YBX2, ZBTB7B, ZFP36L1, ZFP36L2, ZNF141, ZNF345
